CNTN4-AS1
Homo sapiens, Enrichr library lncHUB lncRNA Co-Expression

Set type: genes whose expression correlates most with the named gene across public RNA-seq samples
Resource: https://amp.pharm.mssm.edu/lnchub/

Genes (100):
ABL1, ADCY9, AFAP1L2, AFF1, APLP2, APP, ARHGAP20, ARHGEF12, ATP8A1, BBS1, BBS12, BBS9, C22orf39, CALCOCO1, CBX6, CCDC27, CCDC85A, CCNI, CERT1, CNTN4, CNTN6, COL14A1, CPQ, CREB3L2, CREBRF,
DIXDC1, DOCK1, DOCK9, DRC11, EPC2, EZH1, FBXL3, FZD1, GLG1, GOLM2, HEG1, ITGA9, ITGB3, JCAD, KANK2, KCNJ16, LAMB1, LAMB2, LAMC1, LCA5, LTBP3, MBTPS1, MYH10, MYLIP, NBR1,
NID2, NPNT, NR1D2, OR2A1, OR2A42, PARD3B, PDE5A, PDE7B, PDGFRL, PHEX, PJA2, PKD2, PLPP3, PRDM5, PRICKLE1, PRICKLE2, PRKAR1A, PTCHD4, PTPRG, PTPRM, RBFOX2, RBM43, RBMS3, SASH1, SDC2,
SHE, SLC17A5, SLC27A6, SLIT3, SMG6, SNED1, SNX1, SPRING1, STARD13, STX12, TBC1D5, TEF, TMEM245, TMEM43, TRAK2, TSPYL1, UTRN, VSTM4, WDR19, XPC, ZBTB4, ZC3H7B, ZCWPW2, ZMYND11, ZNF844
